GO term: regulation of neuroinflammatory response
Species: Macaca mulatta
Database: Gene Ontology annotations
Description: Any process that modulates the frequency, rate or extent of neuroinflammatory response.
Identifier: GO:0150077
Parent terms: is a regulation of inflammatory response
Regulates: regulates neuroinflammatory response
Child terms with annotated genes: positive regulation of neuroinflammatory response (9); negative regulation of neuroinflammatory response (10); regulation of microglial cell activation (11)
Aspect: biological process
Evidence codes: IEA electronic annotation

Genes annotated directly: involved in, IEA (5):
- CD200R1 (CD200 receptor 1)
- CD200R1L (CD200 receptor 1 like)
- DAGLA (diacylglycerol lipase alpha)
- PTGS2 (prostaglandin-endoperoxide synthase 2)
- SPHK1 (sphingosine kinase 1)

Further genes annotated to more specific terms (18):
TREM2, LDLR, GRN, PLCG2, CALHM2, STAP1, TTBK1, MAPK1, NR1D1, TAFA3, IGF1, TNFRSF1B, MMP8, CST7, TTC1, MAPK3, SYT11, CD200
